Organism: Xenopus laevis
Source: Gene Ontology annotations
Aspect: cellular component
Evidence codes: IEA electronic annotation; ISS sequence or structural similarity

Genes annotated directly (3):
- vps50.L: part of, IEA
- vps51.L (VPS51 GARP complex subunit L homeolog): part of, IEA
- vps51.S (VPS51 GARP complex subunit S homeolog): part of, ISS

GO term: EARP complex
A quatrefoil tethering complex required for endocytic recycling.
Identifier: GO:1990745
Parent terms: is a protein-containing complex; part of recycling endosome
